# gap junction channel activity

Organism: Sus scrofa
Source: Gene Ontology annotations
Aspect: molecular function
Evidence codes: IBA biological aspect of ancestor; IEA electronic annotation

A wide pore channel activity that enables a direct cytoplasmic connection from one cell to an adjacent cell. The gap junction can pass large solutes as well as electrical signals between cells. Gap junctions consist of two gap junction hemi-channels, or connexons, one contributed by each membrane through which the gap junction passes.

Genes annotated directly (1):
- GJB4 (gap junction protein beta 4): enables, IEA; IBA

Genes annotated directly: enables, IBA (11):
- GJD2 (gap junction protein delta 2)
- GJE1 (gap junction protein epsilon 1)
- GJA3 (gap junction protein alpha 3)
- GJD4 (gap junction protein delta 4)
- GJC3 (gap junction protein gamma 3)
- GJA4 (gap junction protein alpha 4)
- GJB5 (gap junction protein beta 5)
- GJB3 (gap junction protein beta 3)
- GJB1 (gap junction protein beta 1)
- GJC1 (gap junction protein gamma 1)
- GJA9 (gap junction protein alpha 9)

Genes annotated directly: enables, IBA; IEA (7):
GJA1, GJA10, GJA8, GJB2, GJB6, GJB7, GJC2

Further genes annotated to more specific terms (2):
GJA5, PANX3

Identifier: GO:0005243
Synonyms: innexin channel activity
Parent terms: is a wide pore channel activity
Child terms with annotated genes: gap junction hemi-channel activity (4); gap junction channel activity involved in cell communication by electrical coupling (6)
